Organism: Dictyostelium discoideum
Source: Gene Ontology annotations
Aspect: biological process
Evidence codes: IBA biological aspect of ancestor

Genes annotated directly (1):
- DDB_G0291187 (hypothetical protein): involved in, IBA

GO term: detoxification of copper ion
Any process that reduces or removes the toxicity of copper ion. These include transport of copper away from sensitive areas and to compartments or complexes whose purpose is sequestration of copper ion.
Identifier: GO:0010273
Parent terms: is a detoxification of inorganic compound; part of stress response to copper ion
